# 5HT1 type receptor mediated signaling pathway

Organism: Rattus norvegicus
Source: PANTHER Pathway, Enrichment Map gene sets
Note: members projected from human orthologs

Genes (30):
Adcy2, Adcy7, Gnai1, Gnai2, Gnai3, Gnao1, Gnb1, Gnb2, Gnb3, Gnb4, Gnb5, Gng10, Gng11, Gng12, Gng3, Gng5, Gng7, Gng8, Gngt2, Htr1a, Htr1b, Htr1d, Htr1f, Kcnk3, Kcnk9,
Prkaca, Prkacb, Prkar2a, Prkar2b, Prkx

Identifier: P04373
